# MP:0008874 decreased physiological sensitivity to xenobiotic

Organism: Mus musculus
Source: Enrichr library MGI Mammalian Phenotype 2017
Set type: genes associated with a phenotype

Genes (131):
- A4galt (alpha 1,4-galactosyltransferase)
- Abcb6 (ATP-binding cassette, sub-family B member 6)
- Abl1 (Abl proto-oncogene 1, non-receptor tyrosine kinase)
- Adam17 (a disintegrin and metallopeptidase domain 17)
- Adora2a (adenosine A2a receptor)
- Adora2b (adenosine A2b receptor)
- Agtr1a (angiotensin II receptor, type 1a)
- Ahr (aryl-hydrocarbon receptor)
- Arnt (aryl hydrocarbon receptor nuclear translocator)
- Bcl2l11 (BCL2 like 11)
- Bsnd (barttin CLCNK type accessory beta subunit)
- Cacna1e (calcium channel, voltage-dependent, R type, alpha 1E subunit)
- Capn1 (calpain 1)
- Casp3 (caspase 3)
- CCL13
- Cd19 (CD19 antigen)
- Cd1d1 (CD1d1 antigen)
- Cd34 (CD34 antigen)
- Cdkn1a (cyclin dependent kinase inhibitor 1A)
- Ces1g (carboxylesterase 1G)
- Chrm2 (cholinergic receptor, muscarinic 2, cardiac)
- Chrna2 (cholinergic receptor nicotinic alpha 2 subunit)
- Clcn1 (chloride channel, voltage-sensitive 1)
- Clec4d (C-type lectin domain family 4, member d)
- Clock (clock circadian regulator)
- Creb3l3 (cAMP responsive element binding protein 3-like 3)
- Csf1 (colony stimulating factor 1 (macrophage))
- Cth (cystathionine gamma lyase)
- Cxcl16 (C-X-C motif chemokine ligand 16)
- Cyp1a1 (cytochrome P450, family 1, subfamily a, polypeptide 1)
- Cyp1a2 (cytochrome P450, family 1, subfamily a, polypeptide 2)
- Cyp1b1 (cytochrome P450, family 1, subfamily b, polypeptide 1)
- Cyp2e1 (cytochrome P450, family 2, subfamily e, polypeptide 1)
- CYP2F1
- Cyp4b1 (cytochrome P450, family 4, subfamily b, polypeptide 1)
- Dab2ip (disabled 2 interacting protein)
- Dmd (dystrophin, muscular dystrophy)
- Drd1 (dopamine receptor D1)
- Drd2 (dopamine receptor D2)
- Eef2k (eukaryotic elongation factor-2 kinase)
- En1 (engrailed 1)
- Esr1 (estrogen receptor 1 (alpha))
- Esr2 (estrogen receptor 2 (beta))
- F2rl1 (F2R like trypsin receptor 1)
- Fastk (Fas-activated serine/threonine kinase)
- Fcer1g (Fc receptor, IgE, high affinity I, gamma polypeptide)
- Ffar3 (free fatty acid receptor 3)
- Fgf21 (fibroblast growth factor 21)
- Foxo3 (forkhead box O3)
- Gabbr1 (gamma-aminobutyric acid type B receptor subunit 1)
- Gabbr2 (gamma-aminobutyric acid type B receptor subunit 2)
- Gabra1 (gamma-aminobutyric acid type A receptor subunit alpha 1)
- Gabrg2 (gamma-aminobutyric acid type A receptor, subunit gamma 2)
- Gnai2 (G protein subunit alpha i2)
- Grik4 (glutamate receptor, ionotropic, kainate 4)
- Grm8 (glutamate receptor, metabotropic 8)
- Homer1 (homer scaffolding protein 1)
- Ifng (interferon gamma)
- Ifngr1 (interferon gamma receptor 1)
- Ift122 (intraflagellar transport 122)
- Il10 (interleukin 10)
- Il23a (interleukin 23, alpha subunit p19)
- Il6st (interleukin 6 signal transducer)
- Kcna5 (potassium voltage-gated channel, shaker-related subfamily, member 5)
- Kcnk2 (potassium channel, subfamily K, member 2)
- Kcnn2 (potassium intermediate/small conductance calcium-activated channel, subfamily N, member 2)
- Kif13a (kinesin family member 13A)
- Kif26a (kinesin family member 26A)
- Kit (Kit proto-oncogene receptor tyrosine kinase)
- Lcn2 (lipocalin 2)
- Lrrk2 (leucine-rich repeat kinase 2)
- Map3k5 (mitogen-activated protein kinase kinase kinase 5)
- Map3k6 (mitogen-activated protein kinase kinase kinase 6)
- Mapk14 (mitogen-activated protein kinase 14)
- Mbd4 (methyl-CpG binding domain protein 4)
- Mgll (monoglyceride lipase)
- Mir192 (microRNA 192)
- Mir21a (microRNA 21a)
- Mlh1 (mutL homolog 1)
- Mmp12 (matrix metallopeptidase 12)
- Mmp9 (matrix metallopeptidase 9)
- Myod1 (myogenic differentiation 1)
- Nalcn (sodium leak channel, non-selective)
- Nipsnap1 (nipsnap homolog 1)
- Nos3 (nitric oxide synthase 3, endothelial cell)
- Nox4 (NADPH oxidase 4)
- Nppc (natriuretic peptide type C)
- Nr1i2 (nuclear receptor subfamily 1, group I, member 2)
- Nr1i3 (nuclear receptor subfamily 1, group I, member 3)
- Oprd1 (opioid receptor, delta 1)
- Oprm1 (opioid receptor, mu 1)
- P2ry13 (purinergic receptor P2Y, G-protein coupled 13)
- Parp1 (poly (ADP-ribose) polymerase family, member 1)
- Pde8b (phosphodiesterase 8B)
- Phf24 (PHD finger protein 24)
- Pik3cb (phosphatidylinositol-4,5-bisphosphate 3-kinase catalytic subunit beta)
- Pla2g4a (phospholipase A2, group IVA (cytosolic, calcium-dependent))
- Pla2g5 (phospholipase A2, group V)
- Plau (plasminogen activator, urokinase)
- Plce1 (phospholipase C, epsilon 1)
- Ppp1r1b (protein phosphatase 1, regulatory inhibitor subunit 1B)
- Prkab2 (protein kinase, AMP-activated, beta 2 non-catalytic subunit)
- Prkcq (protein kinase C, theta)
- Ptger1 (prostaglandin E receptor 1 (subtype EP1))
- Ptgs1 (prostaglandin-endoperoxide synthase 1)
- Ptgs2 (prostaglandin-endoperoxide synthase 2)
- Rarg (retinoic acid receptor, gamma)
- REN
- Riox2 (ribosomal oxygenase 2)
- S1pr1 (sphingosine-1-phosphate receptor 1)
- Setd7 (SET domain containing (lysine methyltransferase) 7)
- Spp1 (secreted phosphoprotein 1)
- Slc18a2 (solute carrier family 18 (vesicular monoamine), member 2)
- Slc22a6 (solute carrier family 22 (organic anion transporter), member 6)
- Slc6a3 (solute carrier family 6 (neurotransmitter transporter, dopamine), member 3)
- Slc6a4 (solute carrier family 6 (neurotransmitter transporter, serotonin), member 4)
- SLCO1B1
- Snca (synuclein, alpha)
- Sost (sclerostin)
- Sostdc1 (sclerostin domain containing 1)
- Sphk2 (sphingosine kinase 2)
- Taar1 (trace amine-associated receptor 1)
- TNFRSF10A
- Tnfrsf1a (tumor necrosis factor receptor superfamily, member 1a)
- Tradd (TNFRSF1A-associated via death domain)
- Trpa1 (transient receptor potential cation channel, subfamily A, member 1)
- Tslp (thymic stromal lymphopoietin)
- Txnip (thioredoxin interacting protein)
- Upp1 (uridine phosphorylase 1)
- Wnk1 (WNK lysine deficient protein kinase 1)
- Wnk4 (WNK lysine deficient protein kinase 4)
